Athabaskan brainstem dysgenesis syndrome
Mus musculus, Alliance of Genome Resources disease annotations

A brain disease that is characterized by brainstem dysgenesis, has material basis in homozygous mutations in the HOXA1 gene.

Identifier: DOID:0050682
Synonyms: ABDS; Athabaskan brainstem dysgenesis; HOXA1-RELATED CONDITION; HOXA1-RELATED DISORDER; HUMAN HOXA1 SYNDROMES; Navajo brainstem syndrome
Parent terms: is a autosomal recessive disease; is a sensorineural hearing loss; is a ocular motility disease; is a Nervous System Malformations; is a brain disease
Evidence codes: IEA electronic annotation; TAS traceable author statement

Associated genes (1):
- Hoxa1 (homeobox A1): implicated, TAS (Hoxa1<tm3.1Mrc>) PMID:21940751 | implicated via orthology, IEA based on HOXA1 (Hsa)
